# 2-Nitrofluorene

Organism: Homo sapiens
Source: DSigDB
Evidence: PubChem bioassay activity

Targets (3):
- ESR1 (estrogen receptor 1): Potency 13.6854 uM
- NFE2L2 (NFE2 like bZIP transcription factor 2): Ratio Potency (uM) 15.9398 uM; Potency 61.1306 uM
- AHR (aryl hydrocarbon receptor): AhR Potency (uM) 22.9518 uM; AhR Potency (uM) 58.829 uM; Potency 61.1306 uM
